# defense response to other organism

Organism: Drosophila melanogaster
Source: Gene Ontology annotations
Aspect: biological process
Evidence codes: IMP mutant phenotype

Reactions triggered in response to the presence of another organism that act to protect the cell or organism from damage caused by that organism.

Genes annotated directly (5):
- Tep3 (Thioester-containing protein 3): involved in, IMP PMID:23988573
- GNBP-like3 (GNBP-like 3): involved in, IMP PMID:23988573
- PGRP-LF (Peptidoglycan recognition protein LF): involved in, IMP PMID:23988573
- Glt (Glutactin): involved in, IMP PMID:23988573
- IM18 (Immune induced molecule 18): involved in, IMP PMID:23988573

Further genes annotated to more specific terms (257):
18w, AGO2, Als2, Anp, aPKC, AttA, AttB, AttC, BaraA1, BaraA2, Bbd, betaCOP, BomBc1, BomS1, BomS2, BomS3, bsk, cact, Cdc42, Cdk12, Cdk5, Cdk5alpha, CecA1, CecA2, CecB,
CecC, CG10232, CG10345, CG10469, CG10472, CG10477, CG10764, CG11529, CG11664, CG11841, CG11842, CG11843, CG12133, CG12780, CG13318, CG13527, CG14088, CG15293, CG15873, CG16710, CG17475, CG17477, CG17572, CG18179, CG18180,
CG18223, CG18420, CG18636, CG18754, CG30087, CG30091, CG30098, CG30148, CG30187, CG30283, CG30286, CG30323, CG3088, CG31199, CG31200, CG31205, CG31219, CG31220, CG31265, CG31269, CG31326, CG31741, CG33460, CG33461, CG33462,
CG33465, CG34171, CG34409, CG3505, CG40160, CG4053, CG42259, CG42694, CG43055, CG43110, CG43124, CG43125, CG43335, CG43336, CG43742, CG4650, CG4815, CG5246, CG5255, CG5390, CG5909, CG6067, CG6592, CG7542, CG8329,
CG8870, CG8952, CG9377, CG9649, CG9737, CRIF, crq, CtsK1, Dark, Dcr-2, DCTN1-p150, DCX-EMAP, Def, dgrn, Dhc64C, dia, Dif, dl, DptA, Dredd, Dro, Dronc, Drs, Drsl2, Dso1,
Dso2, Eb1, ECSIT, egr, eIF3f1, Eig71Ee, Elp6, Eph, Ephrin, Erasp, Exn, eya, Flo2, fon, GATAe, GNBP3, Gr28b, grass, grim, Hayan, He, hep, Herc4, Hf, Hml,
IKKbeta, IKKepsilon, imd, Itgbn, Jon25Bi, Jon25Bii, Jon25Biii, Jon44E, Jon65Ai, Jon65Aii, Jon65Aiii, Jon65Aiv, Jon66Ci, Jon66Cii, Jon74E, Jon99Ci, Jon99Cii, Jon99Fi, Jon99Fii, kn, l(2)34Fc, LanA, lectin-24A, lectin-37Da, lectin-37Db,
Lectin-galC1, mask, mbo, Mef2, modSP, MP1, Mtk, Mtl, Myd88, Nrg, NT1, nur, PGRP-LA, PGRP-LB, PGRP-LC, PGRP-LD, PGRP-LE, PGRP-SA, PGRP-SB1, PGRP-SB2, PGRP-SC1a, PGRP-SC1b, PGRP-SC2, PGRP-SD, pkaap,
Pli, pll, POSH, PPO1, PPO2, PPO3, psh, Pten, Pvr, Rab1, Rab11, Rac1, Rac2, Rala, Rel, Rho1, RhoBTB, RhoGEF3, RhoL, RhoU, Sar1, Sarm, scaf, Sec5, Shc,
snk, Sp7, SPE, sphe, sphinx1, sphinx2, spirit, Spn27A, spz, spz3, spz4, spz5, spz6, Stat92E, Sting, Taf11, Targ, Tehao, Tep1, Tep2, Tep4, Tg, Thor, Tl, Toll-7,
Traf6, tub, upd3, Vav, Vps2, yip7, Zir

Identifier: GO:0098542
Parent terms: is a defense response; is a response to other organism
Child terms with annotated genes: defense response to protozoan (6); defense response to symbiont (257)
